mchr1
Homo sapiens, Harmonizome dataset GeneRIF Biological Term Annotations

melanin-concentrating hormone receptor 1. The protein encoded by this gene, a member of the G protein-coupled receptor family 1, is an integral plasma membrane protein which binds melanin-concentrating hormone. The encoded protein can inhibit cAMP accumulation and stimulate intracellular calcium flux, and is probably involved in the neuronal regulation of food consumption. Although structurally similar to somatostatin receptors, this protein does not seem to bind somatostatin. [provided by RefSeq, Jul 2008] (NCBI Entrez Gene Database, 2847)

Set type: biological term
Association: gene-biological term associations from literature-supported statements describing functions of genes
Measurement: association by literature curation

Genes (5):
PMCH, TUBA4A, RGS2, ZMYND19, MCHR1
